Gene set: TG(16:0/18:4(6Z,9Z,12Z,15Z)/18:2(9Z,12Z))
Species: Homo sapiens
Database: Harmonizome dataset HMDB Metabolites of Enzymes
Link: http://www.hmdb.ca/metabolites/HMDB44514
Set type: metabolite
Association: protein-metabolite associations by manual literature curation
Measurement: association by literature curation

Genes (34):
APOA1, APOA4, APOA5, APOB, APOC3, APOE, CD36, CEL, CES1, CETP, CPT1A, CPT1B, CPT2, DGAT1, DGAT2, LIPA, LIPC, LIPE, LIPF, LIPG, LPL, MGLL, MOGAT1, MOGAT2, MOGAT3,
MTTP, P4HB, PLB1, PNLIP, PNLIPRP1, PNLIPRP2, PNPLA3, PNPLA4, SLC27A1
